Gene list: EZH2 human tf ARCHS4 coexpression
Species: Homo sapiens
Database: Enrichr library ARCHS4 TFs Coexp
Set type: genes whose expression correlates most with the named gene across public RNA-seq samples
Resource: http://amp.pharm.mssm.edu/archs4

Genes (299):
CDK1, SRSF1, HMGB1, TCF19, TUBB, CBX3, AC064850.4, CTPS1, TPX2, INCENP, BUB3, CENPO, MKI67, RECQL4, MDC1, ZWINT, DDX21, POLD1, KNSTRN, FAM111B, HNRNPC, CCDC18, RNASEH2A, EXO1, CT55,
RFWD3, FBXO5, PARP1, SGO2, NASP, HNRNPA3, CLSPN, KIFC1, CHAF1B, CIP2A, DEK, GINS2, BUB1, DEPDC1, RACGAP1, MCM6, SYNCRIP, SHCBP1, RFC5, DHFR, RAD54B, BRCA2, CDC25C, SMC1A, PHF19,
LIG1, NUF2, RRM1, RFC4, MND1, ASPM, PCNA, DDX39A, SMC3, CCNA2, ILF3, NCAPD3, WDHD1, LDHB, KIF18B, CBX2, NDC80, CCT8, DHX9, PSMC3IP, CSE1L, GART, ALDH1A2, KMT5A, GINS1,
CDCA3, KPNB1, TPR, KIF14, CDCA8, MSH2, PRC1, NCAPG2, E2F2, NUP205, MTFR2, ARHGAP19, HMGN2, FANCI, POLE, NUSAP1, BRCA1, BRIP1, KIF4A, STRBP, SGO1, SUZ12, GMPS, CCT3, HJURP,
CDC20, RMI2, PLK4, RP11-536P16.5, CDT1, MCM10, E2F1, CENPN, BAZ1B, CDCA2, DDX12P, ZSCAN1, CCNB1, SPDL1, RUMY2, VRK1, RUMY4, HNRNPA1, HMMR, CDCA5, MMS22L, MCM2, PKMYT1, SMC4, RBBP8,
KDM5A, TUBA1B, CBX5, STIL, HAUS8, NCAPH, NONO, E2F8, IQGAP3, CKAP2L, BLM, NUP153, PA2G4, POLD3, YARS1, NEK2, FANCA, RAD54L, RAN, KDM1A, RANBP1, NOLC1, NMU, BUB1B, KIF23,
PPIA, RFC3, PLK1, RBMX, PRAME, CDCA7, SKA2, TRAIP, KNTC1, TCP1, PRR11, HNRNPD, NSD2, PPAT, PSMC3, CDC6, CCNB2, CKAP5, MCM8, ARHGAP11A, ULK4, PNN, ILF2, FEN1, DTL,
HAUS6, TROAP, DKC1, ATAD2, CDC25A, MIS18A, MELK, SAE1, XPO5, HNRNPAB, ORC1, USP1, RRM2, HNRNPR, ATAD5, PRKDC, SUV39H2, TCERG1, NCAPD2, ESCO2, ANP32B, SFPQ, NCAPG, FANCD2, UBE2C,
BIRC5, RUMY1, AURKB, MCM7, PHF21B, LMNB1, KIF15, KIF11, KHDRBS1, TMPO, DEPDC1B, NEIL3, CCT2, SMARCC1, ECT2, RFC2, CCT6A, SRPK1, SMC2, SUPT16H, CHEK1, NUP188, PAICS, CCNF, CDKN3,
CDK2, PCLAF, DDX11, SRSF10, RCC1, SPAG5, SKA3, CKS1B, RAD51AP1, SSRP1, NEMP1, H2AZ1, SPC24, ESPL1, CHAF1A, TYMS, HDAC2, POLQ, LBR, AIRIM, SRSF2, FOXM1, YTHDF2P1, MAD2L1, TOP2A,
PXMP2, KIF20A, MCM3, EXOSC9, TICRR, MASTL, IGF2BP1, KIF2C, PPIH, TIMELESS, KPNA2, PBK, TTK, CENPU, MSH6, DNAJC9, POLA1, RP13-16H11.9, CNOT1, GMNN, MIS18BP1, RAD51, CDCA4, DIAPH3, CDC45,
RUMY3, UBE2T, HELLS, PRIM1, MYBL2, CCT5, HIC2, GTSE1, SERBP1, TMEM97, PAXBP1, CEP85, CENPH, IPO9, TOPBP1, INSM2, HNRNPA2B1, CENPE, ZGRF1, KIF22, WDR76, SF3B3, MCM4, PIMREG
